Organism: Homo sapiens
Source: Harmonizome dataset DGIdb Drug Targets 2026
Set type: drug
Association: protein-drug associations by data aggregation and curation
Measurement: association by data aggregation

Genes (13):
- HDAC2 (histone deacetylase 2)
- HDAC11 (histone deacetylase 11)
- HDAC3 (histone deacetylase 3)
- HDAC9 (histone deacetylase 9)
- HDAC1 (histone deacetylase 1)
- HDAC7 (histone deacetylase 7)
- HDAC10 (histone deacetylase 10)
- HDAC8 (histone deacetylase 8)
- HDAC5 (histone deacetylase 5)
- HDAC4 (histone deacetylase 4)
- HDAC6 (histone deacetylase 6)
- KMT2A (lysine methyltransferase 2A)
- BRAF (B-Raf proto-oncogene, serine/threonine kinase)

Gene set: MOCETINOSTAT
Link: https://dgidb.org/results?searchType=drug&searchTerms=MOCETINOSTAT
